Synaptic term: extrasynaptic space
Species: Homo sapiens
Database: SynGO
GO term: GO:0099544

Annotated genes (1):
- PLAT (plasminogen activator, tissue type): PMID 16555239 (cultneuron, wffluo, overexpression)
